Organism: Homo sapiens
Source: ChEA3 tissue library, retina
Content: genes co-expressed with the factor in samples of this tissue

Co-expressed genes (300):
OVCA2, DEFB119, CDIPTOSP, VTN, WNT6, FAAH2, GOLGA1, CLEC4GP1, TRNP1, LPCAT1, RP11-81H14.4, PDCD4, GABRR3, RP11-282M24.1, BSPRY, RP11-404G16.2, RP5-860F19.8, GET1, CTD-2026G22.1, IGFLR1, ARSFP1, NRTN, CTB-96E2.2, MXRA7, PIAS4,
MORN5, FBXO16, BEX5, AKAP8L, HTR5A, DHPS, SELENOK, BICDL1, GPR137B, PHYH, YPEL3, RP11-554L12.2, RCVRN, PPP3CC, KCNIP2, RASGRP1, ADPRM, KDF1, PKP1, SNAP25, IFI27L2, FAM231B, ID2, NCF1C, PPM1H,
FRMPD2B, PLEKHB1, RP11-655M14.4, NAPB, BBOF1, FRMPD2, GUCA1C, LIN7B, PROM1, COX7A1, HK1, DPCD, DHRS7, MXI1, NEURL1, CNRIP1, MYL4, JAKMIP1, LAPTM4B, TSPAN7, CLCNKA, ST3GAL5, TRAJ49, WDR54, TRAC,
SPEF1, C1QL1P1, C20orf141, RAB18, RP11-2C24.5, DTNBP1, CYTH1, GNB3, MT3, NRN1L, DHRS13, TSPAN3, LRRC23, FIMP1, SNX10, NLRP2B, ENO2, GLB1L2, BNIP3L, ROM1, NOL3, CFAP96, HPRT1, GDF10, PRCD,
ARL3, MTIF3, CYB5D1, GABARAPL2, TCEAL2, TRAJ14, ARL6IP5, PYDC1, NR0B2, PTP4A3, PDE6H, MAK, DPF3, VOPP1, RRH, GNAZ, LRIT2, GABARAPL1, GNB5, PPA1, GLS2, UBE2QL1, CST8, MARCHF9, GABRG3,
MESP1, ANAPC16, DOC2B, DSTNP2, RP11-734C14.2, B4GAT1, ATP6V1B2, IL17D, TBC1D10A, GUK1, OSBP2, FBXW4, PCP2, NXNL1, TULP1, PPP1R7, TCEAL3, RDH8, OPN1MW2, EID2, MTFP1, ROGDI, COX17, GSKIP, NIM1K,
SH3GL2, CCDC85C, MOAP1, NGRN, TERF2IP, HCST, HS3ST3B1, ZNF541, AP3M2, WBP2, NRL, PPP2R2B, SCAMP5, CAMK2D, DNAJC27, BRD3OS, RSPH1, PIGH, SLC22A17, GAL3ST3, INAFM1, BORCS6, RTL8B, ANKRD33, AC079922.2,
RP11-372E1.7, RGS9BP, JPH3, GS1-309P15.3, BBS4, VPS37A, LHFPL3, JAM3, POU6F1, PANK4, TMEM176B, KAT5, ZDHHC18, SYNGR1, CCDC9, WASF3, SPCS1, ZMYND12, CPLX4, VDAC1, HTRA1, SERGEF, PDE6C, CDK5R2, HS6ST1,
CPLX3, ELOVL4, BACC1, C19orf81, FAM222A, BHLHE41, SYT1, RHPN2, ATP5IF1, ZNF875, PRM3, FAM124A, KLHL8, RP1-261G23.4, DYM, RP11-481N16.1, SLC25A4, SMAP2, STX3, ROPN1L, LRIT3, RAX2, OPN1SW, WDR83, DGCR6,
CITED1, ARMC9, KISS1R, PRDX2, QDPR, COBLL1, KDM4B, SEC11C, TPD52, TMEM59L, ADIPOR1, PDZPH1P, OR5BM1P, RP11-536C10.14, ZSCAN18, ALDOC, TOMM40L, RP11-461O14.3, CLUL1, CTBP2, ARHGAP42, NSF, SPAG7, PSD, RP11-358N4.3,
RD3, SDHAF1, GUCY2D, LMOD1, ABHD10, RHCG, KAT8, RP1-31B8.1, TDH, DEPP1, PTH2, ASNSD1, WI2-1896O14.1, ADIRF, OR13J1, EFR3A, OR6B2, MPC2, HIGD1A, REEP2, PCDHAC2, POC5, HK2, SYT14P1, OLFM2,
ATP6V0CP3, COPS8, ASB8, SNCB, POLR3GL, C17orf58, RTN4RL1, CABP5, NDNF, BBS12, CPE, ZNF787, EML3, KBTBD4, RASSF2, ABCA7, CFC1, ASPHD2, FEV, GAD1, SAXO5, TTC3P1, LAMP5, AL050303.12, DEDD

Transcription factor: MESP2 (mesoderm posterior bHLH transcription factor 2)
